Organism: Homo sapiens
Source: GenCC gene-disease validity submissions

Genes (1):
- EDNRB (endothelin receptor type B): moderate (semidominant, Ambry Genetics); limited (autosomal dominant, ClinGen) PMID:28236341; moderate (autosomal recessive, ClinGen) PMID:11773966 PMID:16237557; strong (autosomal dominant, Labcorp Genetics (formerly Invitae)) PMID:10528251 PMID:20127975; 4 more

Disease: Waardenburg syndrome type 4A
Identifier: MONDO:0010192
